nanophthalmos
Caenorhabditis elegans, Alliance of Genome Resources disease annotations

A microphthalmia that is characterized by a small eye with a short axial length, severe hyperopia, an elevated lens/eye ratio, and a high incidence of angle-closure glaucoma.

Identifier: DOID:0080634
Synonyms: nanophthalmia
Parent terms: is a microphthalmia
Evidence codes: IEA electronic annotation

Associated genes (3):
- K10C3.4 (Transmembrane protein 98): implicated via orthology, IEA based on TMEM98 (Hsa), Tmem98 (Mmu)
- myrf-1 (Myelin regulatory factor homolog 1, N-terminal): implicated via orthology, IEA based on MYRF (Hsa)
- myrf-2 (Myelin regulatory factor homolog 2, N-terminal): implicated via orthology, IEA based on MYRF (Hsa)
